Gene set: PMC2820477__F2
Species: Homo sapiens
Database: Harmonizome dataset PFOCR Pathway Figure Associations 2023
Description: Scheme of known Wnt pathways (Pathway Figure Optical Character Recognition, )
Study: PMC2820477
Link: https://pfocr.wikipathways.org/figures/PMC2820477__F2.html
Set type: pathway

Genes (7):
APC CDC42 LRP5 LRP6 ROR2 RYK VANGL2
